Organism: Homo sapiens
Source: Harmonizome dataset HPO Gene-Disease Associations
Set type: phenotype
Association: gene-phenotype associations by mapping disease genes to disease phenotypes
Measurement: association by data aggregation

Genes (14):
- EIF2AK3 (eukaryotic translation initiation factor 2 alpha kinase 3)
- CYC1 (cytochrome c1)
- SH2D1A (SH2 domain containing 1A)
- HADH (hydroxyacyl-CoA dehydrogenase)
- TRMU (tRNA mitochondrial 2-thiouridylase)
- F5 (coagulation factor V)
- GFM1 (G elongation factor mitochondrial 1)
- FAH (fumarylacetoacetate hydrolase)
- MPV17 (mitochondrial inner membrane protein MPV17)
- PORCN (porcupine O-acyltransferase)
- MEFV (MEFV innate immunity regulator, pyrin)
- JAK2 (Janus kinase 2)
- VPS13A (vacuolar protein sorting 13 homolog A)
- HLA-B (major histocompatibility complex, class I, B)

Set: acute hepatic failure
Hepatic failure refers to the inability of the liver to perform its normal synthetic and metabolic functions, which can result in coagulopathy and alteration in the mental status of a previously healthy individual. Hepatic failure is defined as acute if there is onset of encephalopathy within 8 weeks of the onset of symptoms in a patient with a previously healthy liver. (Human Phenotype Ontology, HP_0006554)
Link: http://compbio.charite.de/hpoweb/showterm?id=HP:0006554
